microRNA set: lobar bronchus development (GO:0060482)
Species: Homo sapiens
Database: miEAA, GO Annotations indirect mature

microRNAs (77):
hsa-miR-4433b-3p, hsa-miR-6815-5p, hsa-miR-6858-5p, hsa-miR-6879-5p, hsa-miR-30b-3p, hsa-miR-4764-5p, hsa-miR-6747-3p, hsa-miR-125a-3p, hsa-miR-3689b-3p, hsa-miR-149-3p, hsa-miR-548x-5p, hsa-miR-548aw, hsa-miR-1207-5p, hsa-miR-6134, hsa-miR-4710, hsa-miR-532-3p, hsa-miR-548g-5p, hsa-miR-764, hsa-miR-7113-5p, hsa-miR-19b-3p, hsa-miR-4689, hsa-miR-6893-5p, hsa-miR-150-5p, hsa-miR-378a-5p, hsa-miR-3689d,
hsa-miR-335-5p, hsa-miR-6843-3p, hsa-miR-4698, hsa-miR-6886-5p, hsa-miR-3934-5p, hsa-miR-6871-5p, hsa-miR-9500, hsa-miR-6780a-5p, hsa-miR-873-5p, hsa-miR-7106-5p, hsa-miR-1228-3p, hsa-miR-6808-5p, hsa-miR-6883-5p, hsa-miR-4736, hsa-miR-6821-3p, hsa-miR-3681-5p, hsa-miR-3150b-3p, hsa-miR-765, hsa-miR-4722-5p, hsa-miR-6851-5p, hsa-miR-3689c, hsa-miR-1273h-5p, hsa-miR-4763-3p, hsa-miR-6865-5p, hsa-miR-548aj-5p,
hsa-miR-4747-5p, hsa-miR-3691-5p, hsa-miR-2116-3p, hsa-miR-4713-5p, hsa-miR-5196-5p, hsa-miR-3714, hsa-miR-4685-5p, hsa-miR-23b-5p, hsa-miR-6790-3p, hsa-miR-19a-3p, hsa-miR-7854-3p, hsa-miR-6785-5p, hsa-miR-3689a-3p, hsa-miR-548f-5p, hsa-miR-6779-5p, hsa-miR-6849-5p, hsa-miR-640, hsa-miR-6837-5p, hsa-miR-7150, hsa-miR-4632-3p, hsa-miR-4784, hsa-miR-6799-5p, hsa-miR-940, hsa-miR-6848-3p, hsa-miR-4728-5p,
hsa-miR-1468-3p, hsa-miR-23a-5p
